Gene list: CELIAC DISEASE AND RHEUMATOID ARTHRITIS
Species: Homo sapiens
Database: Enrichr library GWAS Catalog 2025
Set type: genes mapped to variants associated with a trait
Resource: https://www.ebi.ac.uk/gwas

Genes (33):
AFF3, BACH2, BLTP1, CCR1, CCR3, CD28, CTLA4, CXCR5, DDX6, ELMO1, FNDC1, HECTD4, LBH, MMEL1, NCF2, OLIG3, PRKCQ, PTPN2, PTPRC, PUS10, REL, RSBN1, RUNX1, SH2B3, STAT4,
TAGAP, TNFAIP3, TRPC3, UBASH3A, UBE2E3, UBE2L3, UBE4A, YPEL5
